Organism: Arabidopsis thaliana
Source: Gene Ontology annotations
Aspect: biological process
Evidence codes: IMP mutant phenotype

Genes annotated directly (4):
- HCF106 (Bacterial sec-independent translocation protein mttA/Hcf106): acts upstream of or within, IMP PMID:27744298
- PK1B (protein kinase 1B): involved in, IMP PMID:24828466
- PSB29 (photosystem II reaction center PSB29 protein): acts upstream of or within, IMP PMID:27744298
- GORK (gated outwardly-rectifying K+ channel): involved in, IMP PMID:36266492

GO term: positive regulation of stomatal opening
Any process that activates or increases the frequency, rate or extent of stomatal opening.
Identifier: GO:1902458
Synonyms: up regulation of stomatal opening; up-regulation of stomatal opening; upregulation of stomatal opening
Parent terms: is a positive regulation of cellular process; is a regulation of stomatal opening
Regulates: positively regulates stomatal opening
